CBX1 (chromobox 1) (part 1 of 4)
Homo sapiens, TFLink, small- and large-scale evidence

Targets (11773):
SGPP1, SACK1B, ANKRD10, CHTF18, GSDMD, MICOS13, ANGEL1, ZFPM1, CYB5D2, MSH3, UEVLD, TUBGCP5, PEBP1, ATXN1L, CACNA2D4, ZG16B, TRAPPC1, GATA6, ELAPOR1, JPT2, TUBE1, MORC1, NUDT19, CEP78, OSBPL8,
GHDC, PRPS2, ZNF569, GNS, MRPL52, POLR2G, BUB3, ACTR1B, AP2A1, UGT1A5, ORC3, PDE3B, PHLPP1, PEX13, BRAT1, TAOK2, TBC1D17, CARD11, TRIP12, LYPD6, VLDLR, TMEM120A, DAGLB, KIFAP3, SNX12,
HCFC1R1, STRIP2, DIPK1A, ZNF593, SEMA4B, RB1, ZEB2, SNCB, TIMP1, RIMBP2, PPIH, DHX33, HEY2, STRN, TSPAN10, RAI1, SCARB1, IRF3, CFAP68, SSX2IP, CENPV, CPB2, ZNF335, CCT8, CCDC39,
POLR2M, PHLDA2, LGALS12, SLC9A5, TSTD3P, HECTD3, PHYHIPL, TBXAS1, SRRM4, GPR137B, STK32C, MED22, RHPN1, MRPL36, ZKSCAN1, EIF3M, LGALS1, NDUFAB1, SAGE1, HNRNPM, SPOUT1, EIF3J, ZNF408, SMAD4, PSMG1,
CCDC24, EPHX2, HEBP2, GLO1, TREX1, AGO1, ITGB1, NANS, NDRG2, PLPPR1, PDZD9, MYO9B, ZBED4, TRRAP, SH3RF3, SACK1A, SOWAHD, CMTR1, SLC44A2, DGKZ, OSBPL5, PIK3C2A, KIDINS220, LYL1, GGA3,
TCTA, AGO3, HINT1, ADIPOR1, BEX4, CRAMP1, MRPL22, BEX2, RFX2, DCAF6, SPRING, HSPD1, HTT, NT5DC1, MTFR1, REL, NHSL3, MXD4, GSTM4, SLC25A21, WSB2, PLLP, CLIP2, COPS2, CAST,
ZNF311, ELF2, ROM1, PMAIP1, FAM24B, MANSC1, MAPT, ZNF501, GPR87, CCN2, ZNF155, H1-2, PGBD1, SUZ12, ZNF547, ZNF275, HPF1, COMMD1, ASCC3, SNRPA1, MAP4K2, SNUPN, PRF1, ICMT, CSHL1,
RAD51, NAA35, CLUH, AMBP, PCCB, IRX2, PXMP2, TXNDC5, ECHDC3, PRH1, DRC9, RPS9, PIAS4, MAP1S, EID3, TFEB, FAM78B, SEPTIN1, RBM28, SPON2, RPS24, PDE1B, GFM2, PPP1R3E, STX16-NPEPL1,
PATL2, IFT81, PRLHR, POFUT2, PEX5L, MBNL3, ATP13A3, ZNF761, CDC42BPA, PUS1, BOD1L1, LCTL, RPUSD1, ADAM29, RNLS, SNRPB, GTPBP2, XPA, NUP98, AXDND1, PLEKHN1, TRNT1, STK36, C6orf47, IPO7,
ST6GALNAC6, NAB2, VWDE, PLXDC2, LAMP1, ZNF808, ATRN, STT3B, IGKV6D-41, CHD6, LZIC, DNAJB9, NCLN, TMEM121, ZNF788P, PPM1G, PHF3, CEP85, MARK2, POLM, MSL1, KANTR, LARGE1, MDM4, GAB1,
NDUFAF2, SH2D3A, ATP6V0C, ILF3, ATP6V1D, NOP53, MAN2B2, MED12, KAT5, DOCK11, NME1, RUSC1, CD83, ITGB4, COA3, RSPH3, ZNF300, STAT1, TGS1, DUS2, BRD2, HDHD3, STIM2, PTPRS, CTSH,
PCDH15, CCS, ERVK3-1, CCNA2, GPX3, CHST8, CDCA5, CLPTM1L, CHST13, EPHB6, MTCH2, LSM5, PEX12, PI4K2B, AMER1, TOMM70, ZDHHC4, PROSER1, HSF1, TMEM131L, NRP1, ARID3A, TMT1B, NUDT9, GPRIN1,
USF2, PDE6D, ST3GAL3, SWI5, MAMSTR, TAF10, GNB5, ACSL3, KLHL42, ZBTB43, SEMA3E, CDK9, CASTOR3P, ATG2A, DHRS4L2, PHLDA3, MICOS10, UBTD2, EPHA6, DCUN1D4, WDR89, ZSCAN2, VPS4B, ALKBH8, EFHC1,
TLDC2, MAP3K10, CGGBP1, LRRC46, ZFAND1, RNF166, S100A11, ZNF845, IAH1, CFAP91, FAM76B, ATP13A4, HPS1, RAB23, DCUN1D2, VASN, PRELID2, ST3GAL4, CLIC1, JMY, PLPBP, DHDDS, SLC5A6, ATP6V1A, POLR3B,
SRA1, ASGR2, MXD3, PLPPR2, NOL10, IL5RA, ANKRD40CL, ZBED3, COL9A2, LZTFL1, ENOSF1, SLC30A4, ZNF597, LRRC69, DUSP6, ATP13A1, DCTN3, DTL, N4BP2, CKAP2L, MKNK2, CTDSPL2, SLC75A1, TAF1D, TEX15,
MIEF1, SLC25A37, UTP23, CD276, FBXO33, GPR68, APOC2, ARRDC3, PLCD3, PRMT2, NRBP2, GSTCD, UBA3, HAP1, STIL, CARS2, ARHGEF10, ZNF106, ADAR, FUNDC2, BAZ2A, RNF24, PRSS27, LAMA5, ZNF320,
AHI1, MISFA, PSMD1, QSER1, PHKA1, WDR55, MARCHF3, CSNK2A1, EIF4ENIF1, AHR, ZDHHC14, MICAL1, ULK4, MRPL15, NR6A1, ACTG1, SPESP1, MOAP1, PTPRG, RAB11FIP2, TUBAL3, PI4KB, ZNF442, SH3GLB1, PSMD13,
TBC1D31, CDC6, AFG2B, VTI1B, UCHL5, ZNF318, ARRDC1, BPTF, CYB5R5, MON2, ETV1, PRRC2A, ACAD11, TMPO, ZNF646, EID2B, POP1, RCN2, CCDC14, WDR24, CNOT4, DVL1, SMC2, SEC63, ZSWIM7,
PRKDC, PARP15, PRKCI, UQCR10, ZNF250, PRXL2B, DOP1B, XRRA1, SEM1, PDSS2, GRINA, GPRC5B, MAP3K3, NAP1L4, ATP2A2, PLXDC1, GPR6, DNAAF5, RASEF, PSMC1, AXIN1, PIK3CD, KAT2A, B2M, HELZ,
ACSM1, WTAP, SYBU, MRPL44, NAA15, SYNRG, VMA22, DIS3L, SSB, RABL6, LBH, IFT80, NIPAL3, TRIP6, KARS1, CSKMT, UNC13A, ZNF296, TSHR, RAD23A, BLOC1S5-TXNDC5, MPV17L, ZNF771, MAP2, TBC1D7,
MVP, TRMT5, LXN, CCDC82, FBXL19, DAAM1, PIGW, FERMT1, ZNF610, TGFB2, DAXX, DGKQ, CCNC, FDPS, XKR8, COQ8A, CRYL1, ZNF174, SYCE3, ZNF276, SPOCD1, SALL2, CTNNA3, ACVR1, TM4SF5,
TLL2, TRAK1, TNFRSF19, FAM217B, NES, C1QL4, CLCN7, ABCD2, RAB6A, TMEM87A, COQ8B, AANAT, ZCWPW1, ATP5F1B, RPF1, NQO1, ATRAID, HDAC3, FBXO25, ZAP70, FES, HCCS, TACSTD2, EEF1G, RADX,
TMF1, PMPCA, DNAAF19, SPIN2B, TMEM216, VPS45, ZNF736, MICU1, RBPJ, DNAH6, FKBP14, ICE2, CYP1A1, SLC30A6, TKFC, U2AF1L4, MROH6, HINT3, AGMAT, ERO1A, NDUFS7, GSTK1, H2AC20, GNG10, PROSER3,
KIAA1671, ARL2-SNX15, NDRG3, CRPPA, BCAP29, FPGT, ARHGAP29, RNF141, TMEM92, TMEM106C, PLEKHF1, NDUFB7, SERTAD3, COMMD3-BMI1, DNM1L, VSIG10L, PSKH2, ERCC4, PAK4, SENP1, ORMDL2, PLCB4, PRKACB, ST13, H3-3A,
MAP3K21, MAD2L1, ZNF805, MLF1, SHMT1, ZNF12, CLCN6, TOP1, WIPF2, HERC3, SLC25A29, GFRA1, BIRC7, RHBDL1, PPP2R2A, ETV2, EIF1AX, CDKN1C, BEND6, GADD45B, PSMA7, CCDC117, P2RX7, ZKSCAN8, SLC25A12,
PDHX, NRSN2, CERS4, PEMT, UROD, RPL12, RHPN2, BCL7B, ENO1, NETO2, DUSP3, VPS37D, GNE, TASOR2, AKT1, POGLUT3, PECR, ARMC8, LETM1, HNRNPH1, KIFBP, NR3C2, SLTM, ITCH, ANKRD1,
BICRAL, NLK, CCDC97, RNASEH2B, TRAPPC10, GOT2, NUBP2, SPCS2, VOPP1, PRPS1, RPL5, DDX6, TRAV5, CDK18, IRS1, ZZZ3, ATP5F1D, INSIG2, CBLN1, TAF7, ATG5, SHISA9, ANKRD52, PAIP1, SSR2,
ATP5MJ, EXD1, HNRNPA2B1, C1QTNF6, RNF123, C12orf76, ACAD9, STAG3, XPO1, APOO, SPATA2, SNRPF, YPEL3, NAP1L5, IMP3, ZMYND8, PDCD10, SPC24, ZFP90, MRPS15, CCRL2, ZNF8, COMMD2, CEACAM5, LAMC1,
FUNDC1, SH2B1, IL10RB, ADIPOQ, CARS1, MRPL42, MRPS6, ETFDH, NUDCD3, FOXP4, TPST2, ZNF836, ZDHHC17, ATG101, SLC8A2, SGO2, GPR155, RPUSD2, NPLOC4, PGGHG, SEMA4D, GOLGA2, ENSA, TXLNA, SKA3,
PTK7, MISO1, SCN1B, ANO5, ADGRG6, INTS15, ZNF614, VASP, PEX14, RPS14, AOC1, RPL13A, WDR45, TMEM213, GFRA3, MTBP, RAB39B, PIH1D1, CGB2, POLR2H, HOOK3, MIER1, PLA2G2F, SP3, EME2,
TMEM116, SEL1L3, PTPN18, TJP1, DCSTAMP, SLC24A3, SFMBT1, KDM4C, LUC7L, REV1, MRPL4, DYM, HDIP1, RDH10, SLC25A13, SPEF1, JKAMP, HUWE1, DPP8, PRPF19, CYB5B, FASTKD1, R3HDM4, CCDC92, PRR22,
C2orf81, JMJD1C, OGA, ZNF566, SLC38A6, LRRC71, TMTC2, CDC42SE2, SYNM, ANKRD42, MYLIP, SLC22A4, ASH2L, AIPL1, ZNF230, CD53, DBI, MYO1B, CENPBD1P, EIF3D, FRG1, BAK1, RGS14, ZC3H3, AREG,
SH3BGRL2, GDE1, ZNF133, TRBV13, PSMB6, RRP36, NDUFS5, RAD51C, ACY1, RPS6KA1, MARCHF6, SIX4, ITIH4, CIAO2B, BAX, SUSD1, GNPTG, FOXD3, MIGA1, REXO2, SLC25A28, AK4, TSR1, ANAPC4, TAB3,
SS18L2, KAT7, HIPK3, CYLD, ZFP69, TMEM68, GFM1, CYB5R3, TMEM177, FYTTD1, TNRC6A, ADGRE1, LRATD1, EEF2, ARHGEF4, PELO, DDX56, NCBP1, MED14, KANK2, SOX18, KPTN, RNASE11, LSG1, ST20,
CZIB, TULP4, GATAD2A, IMMT, UBL3, PRPF4, FGA, DOHH, RNF41, PPP1R3D, DLAT, DOCK9, ZMYND15, MLKL, ALDH1B1, AP1G2, SLC35G1, COPB1, NPM1, PKD2L2, PEX10, TPM2, SIRT6, S100A2, VWA5A,
ASPNAT, ZBTB42, SYK, PXK, HTRA2, CDA, CAPZA1, ZNF200, NDUFA6, VSNL1, RND2, NXT2, ATG2B, TFPT, CKS2, EHMT2, STX12, SLC20A2, SDHAF2, SP100, SERPINF1, AKT2, FGFR2, IQCC, GRHPR,
UBL7, CTSZ, TOB2, FASTKD4, NADK, YIPF7, LRRC27, RGMB, MID2, ANAPC1, CARINH, NUFIP2, TPM3, FAM229B, TRAM1L1, RASL10B, ZNF101, PTPMT1, DCPH1, SMARCA4, ATF5, SYS1, ECI1, GTF3C4, PINX1,
NIT1, SCAPER, SZRD1, TOP2A, NHSL1, COX17, ATG16L2, RAB10, SEPSECS, TCF3, PRTG, DCUN1D5, HSPA9, RASSF7, PIP4P2, VCF2, PRKAB1, SIVA1, SCAF11, PDCD2L, TICRR, NAPRT, ARMCX5, TRAPPC13, ZNF287,
CNPY2, ELF3, HSPG2, TMEM192, ARHGAP24, FAM161A, PRAG1, SKI, MMP17, RPS19, RPA2, GAK, TUT1, ST8SIA2, EIF3K, KRABD2, ZNF572, ZBTB7A, PAK1IP1, MRPL28, WDR70, GCLM, PEG10, RSPH14, TSLIG3A,
BTF3L4, RGP1, TSKU, BRD9, CCDC175, LRRK2, SEC16A, SLC6A4, C2orf15, CC2D1B, ZNF774, SERAC1, COX6C, ACTN3, ZNF169, GTF3C3, PUM1, DTD2, RRP15, CDC42BPB, INTU, ARHGAP1, TLCD4, XTBD1, CEP57,
PGAP4, THAP8, UTP15, ERP44, ZFAT, OXNAD1, MARS2, TIPE2, EMC10, DPY30, PLAUR, GLIS3, LIAT1, MEF2A, SCAMP1, PCNT, NEK4, RPS10, AUTS2, SACK1H, PSMG4, BAZ1A, COQ2, NCOA2, MAP2K1,
CAND1, IPO4, SH3BP1, SLC26A1, EBAG9, TNPO2, PHOSPHO2, KASH5, DYNC2LI1, MTIF3, PRSS12, SUN1, CCDC69, ARFIP1, C5orf22, IGLV3-19, SETD1A, SLC22A23, CCDC68, GCH1, TFAP2C, MYEOV, TERB2, NDUFA12, CIC,
MATK, AAAS, TRAPPC2, RLIM, PKP1, RSRC1, NOD1, PPP1R16B, OTUD5, IFT22, FLT3LG, NHLRC2, BEST1, LAMB1, ZNF317, ZNF347, ULK1, PPIG, TRIM11, MANEA, SMIM19, RPS7, COPS7A, STAT6, ACVR2B,
SGO1, MMP11, SESN3, KCNH6, IL18R1, EPC1, NUDT1, TNS1, GABARAP, ZNRF3, PET117, JAG1, TM4SF1, HOOK1, TMEM256-PLSCR3, BTK, NCEH1, SLC1A6, CDR2L, TUT7, KCNH2, TIMP3, SUFU, GPKOW, GALNT1,
HAT1, LBX2, PCDHGA4, MRPS18C, APRT, USP15, INKA2, SEMA6A, SERP1, PTOV1, PLS3, LRRC14, OSBPL6, TLE4, FZD8, VPS33B, PLGRKT, ZNF524, PITPNA, UNKL, ZBTB37, TMEM9, HM13, USP32, SDHAF3,
AP1B1, IRX3, RAD52, NDUFA3, FUCA2, SEC22B, CCDC152, MTR, UBOX5, PTCD1, CLDN2, MCC, ACAD8, ZNF787, SLC12A5, TP53I3, ZNF345, SLC43A1, CAPN11, GMPR, C11orf68, CAPRIN1, ABCA7, TEKT3, UTRN,
RAP2B, CD58, PLA2G4C, WDR74, KANSL2, FOXQ1, FAM216A, OSTM1, DUSP1, WDR35, HCFC2, DNAJA2, STUM, MANF, URI1, PLA2G4B, RAB5C, CORO6, ZNF548, PPP2R1B, REEP6, SEC62, LRP11, BCAP31, ATF7IP,
GNAQ, CNGA1, RAB1A, RAB8B, MASP2, NUDT4, NAA50, TMA7, PRORP, SNX6, ZIK1, ARG2, DYNC2I1, RPL15, TPR, PRKD2, GOLGA7, TPH2, EPM2A, SLC7A1, IL6R, DGKE, ZNF708, MYCBP2, NDUFA13,
CORO7, FNTA, MICAL3, EZR, DHRS4, CAPZA2, CCDC30, ARHGEF25, HDAC7, CHERP, MUL1, CELF5, BOLA3, POLD1, CDK2, RPLP2, RBM39, VAV3, SLC19A1, TMEM50B, PHC2, PBX2, DYNLL1, CFAP43, TMEM9B,
SEC24B, KDM8, SERPINF2, SMIM12, PIGC, LMAN2, ZNF737, NTRK2, BBIP1, IPMK, CAAP1, EPHX1, PRICKLE1, WSCD2, IGFBP3, SRPK1, SLC66A1LP, TTC6, TIA1, FXN, MYL6, ZNHIT2, KLF15, EVI5, MSH2,
PTGS2, AP1AR, PSME4, FANCA, SLC10A7, DPEP1, LHFPL7, SLC44A4, BAIAP3, PYGB, GNPDA2, SH3BGRL, MAGEF1, HIGD2A, LMX1B, DYNC2I2, ZBTB41, AKAP7, BLTP3A, SLAMF6, PDCD2, SPRY4, TMED1, FBXL2, HNRNPA0,
POLR3K, GUSB, PRPF8, DYNC1I1, SPICE1, BDH2, RHCG, C17orf58, SLC17A7, UBXN8, PPHLN1, ATF7-NPFF, ATP6V0E2, KRABD3, HEATR5B, MCAM, MLEC, KDM1A, MRPL43, SH3BGRL3, ZBTB34, USP12, ELOVL7, BACE1, C1orf50,
DDX18, NCKIPSD, CDK5RAP3, CPNE3, PEX7, SGPL1, DUSP16, KDELR3, CHURC1, MACROD2, SS18L1, DNAI1, ZNF77, AURKB, ZC2HC1A, ARHGEF39, EPN1, NIT2, SMIM35, TSPAN5, MED4, THAP9, ERBB2, SHF, ITPR1,
UTP18, CAPN7, SNRNP200, NR2F1, SOCS3, NSFL1C, AGAP2, CBLB, ZNF180, FAM228B, ERF, FAM149B1, MAP4K3, PCDH9, CSTF2T, TNRC6B, ANKAR, GCHFR, SAT2, LYN, DOCK7, CAMK2G, NCAPD2, LIX1L, NUTF2,
FAM199X, ASB1, DARS1, FDXR, BLACE, HS2ST1, PIBF1, FUCA1, ENOPH1, MECOM, STK10, JUN, SP2, OXSR1, PRAP1, RCAN2, DTX3L, PIK3C3, CDCA8, NAA80, SRGAP1, PLK3, UQCC4, TMEM132B, REEP5,
GSS, CFAP46, BTC, NDUFB4, RFXANK, LYSMD3, ROGDI, SNX24, TCP11L1, SNX18, OSBPL7, STXBP1, SELL, SLC45A1, GLIS2, GEMIN2, MRM1, PDS5A, CHST14, PDXP, ENO4, FIMP1, IFT25, ARRB1, KMT5B,
DHCR7, SLC13A3, NIM1K, EHMT1, GGACT, CASP7, ERLN, B3GALT6, TACC2, C1orf56, SENP6, TKT, FIRRM, DNAH10, SH2D5, RAPGEF1, C2CD4B, UBAP2L, HYOU1, RAB36, BICRA, HAUS7, MRC2, TSPAN4, NEDD4L,
FOXL2NB, CCZ1, API5, TIMELESS, CYP4F8, GH1, SREK1, RNF216, TFDP1, KCTD10, TRPV6, WDR31, METRNL, ZC3H6, NT5DC2, CHMP3, ZWILCH, BBS4, ZFHX3, EIF2AK3, HPS5, FGF5, EPHB4, ARFGEF3, PUM3,
EZH2, HEATR3, C8orf58, RAC1, BCKDHB, CALM3, PTS, EIF2B2, HACL2, DHRS1, KLLN, EXOSC10, EFCAB10, CYB561D2, NKX6-3, CMC4, FAN1, RALBP1, PNPLA6, ARPP19, GRK6, NDST2, AVEN, LYSMD1, WWP2,
DQX1, UNC79, TTC3, DNAJA3, TRMT2A, CLUL1, CBFA2T2, PRKAA1, DISP3, LRIG3, TGOLN2, G3BP1, WHAMM, ALYREF, C10orf143, STARD5, SRRM5, ELAPOR2, TDP2, FAR2, DLX3, RPL9, YAP1, PVR, SBF2,
KRT8, CAB39L, NDUFA7, ZNF485, BUD31, BFAR, E2F6, ARMCX6, CHMP2A, PARK7, PDK3, FERMT3, ZNF430, ABCF1, PRPSAP1, SSU72, FTCDNL1, TAGLN2, DSC2, RBM42, KLHL7, DCDC2, DOCK2, DCAF7, FSTL5,
PTPN23, CAT, DDX54, ABL2, TMEM98, PCSK9, SUCLA2, CCNF, CIAO3, PGBD4, CDK5, NOG, GDNF, PSME3IP1, CLGN, ARMC1, SRR, ARHGAP12, SULT6B1, SF3A2, FLVCR2, MRPS11, VEZF1, PAK2, SMURF2,
MET, ENKD1, DCLRE1A, GET1, KLF11, MRPL10, KCNG1, CALR3, CEP112, MED11, PGAM5, LDLRAP1, CLK4, DEPDC1, STRBP, BMP8A, MRTO4, HMGB1, WDR83, CCP110, LOX, TXNDC9, REV3L, SIK3, MIPOL1,
MACROD1, TRIB3, PCDHGB1, CAPN10, CHCT1, GGT1, TRMT2B, MRPL30, SLC25A44, IMMP1L, HEBP1, EIF2B5, OSGIN1, ERICH6, MON1B, TMEM51, TXNRD3, PAQR3, EMP3, IL6ST, MIXL1, GPBP1, POC5, ACTR10, CMTM4,
WDR73, RASSF4, TMEM247, AQP6, PKNOX1, ARID3B, CFAP90, TMEM97, LRWD1, MRPS27, C9orf72, ZNF473, PLEKHB2, FBXW11, ZNF18, KCNK12, SCAND1, PPP1R8, MZT2B, ATP5ME, CCDC22, SIL1, SKIL, RBX1, CKLF-CMTM1,
USP24, TIGD6, NACC2, ALG6, SNX1, GAREM1, SETD5, ATG7, ASH1L, NDUFB1, MOGS, OTUB1, VPS33A, PON2, UBXN4, RERE, C1QBP, PEX2, F5, ACSF3, PARP6, FYB2, PABIR1, RRAS2, CEP68,
NCKAP1, GPR78, KRIT1, RNF185, TMEM65, HACD2, BMP6, RIC8B, PYM1, PRKRA, DNAAF8, CASP2, SPAG4, TSR3, PARG, SLC35C1, ADCY6, ACSL4, GTPBP8, CD163L1, RRM2, TMEM67, NELFA, EXOSC6, CMC2,
ZNF707, GTSF1, GTF2H4, SLC4A1AP, MAPK1IP1L, TMEM250, EIF1B, ANKS3, MICB, TMEM135, CD8A, IGFN1, RAB1B, CKLF, HBE1, DMXL2, RNF144B, SDF2, EHD2, NUMBL, APMAP, CPEB3, POLDIP2, ITGB8, TEX261,
ZNF419, FST, MIIP, INSYN2B, IKBKB, MEIOC, KLHL20, FHIP2B, MCM3, SNX2, MSH4, RCCD1, DNAJB12, HAGH, DNASE1L2, ZNF254, ADAM15, GANC, OBSCN-AS1, BMPR1A, CFAP61, DIRAS3, PCCA, HSF2BP, CUEDC1,
SUMO3, PSMF1, NQO2, MIR1915HG, ZNF267, SMUG1, GORAB, KIF3B, MRPS7, KLC1, BCL11B, DGCR2, PIK3C2B, KIFC1, FNDC3A, UCP2, RNPEP, PCSK4, DHCR24, OTOP2, EBPL, ITGA6, KIAA1586, FAM53A, ANKRD6,
SEMA3B, ETV4, SIAH1, NEURL3, RRAGA, KIAA0232, SLC35B2, H2AC4, ATP5MF-PTCD1, KRABD5, TMEM41B, RPL3L, LPIN1, DERL2, CEP95, ARL1, CCDC33, CHMP1B, ZNF721, DLG5, MRPL51, TRIM14, ATP6V1G2, APPL2, CCDC186,
CEP43, ARFGAP2, SNX11, ACER1, CUL3, CDKN1A, SFXN1, BLTP2, TBCD, ARL16, RAD51B, ZNF527, RPP21, AHCYL1, SFT2D3, LRRK1, KPNA4, TRIM6-TRIM34, ZC3HAV1, AEN, TNFRSF12A, CD109, DCAF4, NFYB, MYRF,
MASP1, OIP5, TSPEAR, USP3, TUSC2, PXN, C14orf132, HDDC3, RPL4, SAXO1, RBBP5, BCOR, MRPL49, PIGP, COA4, AZU1, ZNF385A, SH2D7, C5orf34, TEX2, ZNF233, KPNA6, FHDC1, FLRT3, NMUR1,
ST6GAL1, CCHCR1, RNF167, MALT1, SRM, PTPRE, RAB2A, CTPS2, CDHR3, ODAD1, TMEM209, LRRC63, ACTN1, CITED2, ECI2, RABGAP1, BTG3, USE1, CEBPG, MTRR, MCM10, PRDX5, CNTN4, STEAP1B, UBXN2B,
MRPS21, TRAPPC9, TK1, MDH2, MTA2, COL23A1, ULK3, CCDC107, EFCAB14, MAP3K1, RAD51D, LIG1, DUSP10, EFNB2, GPT2, HYPK, RAF1, PRKAA2, ITGA10, PSMB1, RBM43, CHCHD1, FAM120B, SOX12, NRBP1,
BCORL1, SPIDR, ZSWIM9, AAMDC, TBL2, MANEAL, PCDHGA12, GPR21, ZNF280B, POLR2C, ITM2B, GPD1L, EHHADH, AP4S1, GLUD2, ART5, CIP2A, PPT1, ATP5MK, MFAP4, NUP160, TBC1D13, TM4SF19, AGBL2, FPGS,
GDAP1, SEMA4G, MAPK6, ZBTB22, NUP35, E4F1, VGLL4, TRPM7, CHURC1-FNTB, NUP58, RABGGTB, THYN1, PPCS, CSNK2B, TNFSF4, BOD1, COX16, ESPN, TINF2, FAM171A2, RAB30, SNRK, CCDC170, GMFG, ZFP41,
EMC4, TIMM8A, TFPI2, KCNN2, NFE2L1, GGNBP2, HSPA1A, CACNG7, MIB2, PPP1R3F, TNPO3, BRF2, TRAV9-2, NR2C1, FMNL2, PRSS21, UBE2D3, PHPT1, KLRG2, CORO2B, NPAP1, PHF20L1, RESF1, PDE7B, TP53BP2,
KANSL1, RPTN, PTHLH, RUFY3, SECISBP2L, PLK5, RNF208, BMP4, TNFRSF11B, MTMR12, EP400, SMYD5, CCNE2, HNRNPR, JARID2, ZNF564, NDUFS1, UQCR11, ELF5, ZNF500, ANKRD13C-DT, PTP4A2, YTHDF2, CD74, YTHDC1,
KRT10, ZNF134, C1orf174, TRIM37, SARS1, POLR2I, KNSTRN, ADAP2, CCNL1, BRWD3, ZNF321P, NUP133, ADIRF, RPS27A, IDH3G, MCRIP1, SENP8, DGKA, MARK3, SHC2, AK6, UBQLN1, DOK7, SEPTIN9, RSBN1L,
SNRNP27, NECTIN2, GNA11, COQ3, PRX, ZFAND2A, C14orf93, DDA1, KMT2E, QRFP, SH3PXD2B, PPIF, PPP6R2, ZNF117, CA10, SNX21, MRFAP1L1, GAS2L1, OLFM1, KCNH7, ITM2C, MAPK3, CTNNBL1, TCF7L2, PDCL3,
SLC27A4, TPI1, OSBP2, SLC52A3, ARL6IP4, NUCB2, CC2D1A, ATP1B1, POLR2B, TMEM117, HPRT1, CEACAM19, SH3GL3, ZBTB12, SRP9, SLCO4C1, TSSK3, MRPL19, PSMA8, PPFIA4, ZNF394, CHD4, TRERF1, TIGD5, TUBGCP3,
TET1, UBLCP1, ALDH18A1, SNX5, B4GALT4, ARAP1, EI24, TBCC, DRC7, SMPD3, TGFBR2, C9orf43, PHETA1, CALCOCO1, LPCAT3, ANO6, RPIA, EIF3G, DHX40, GABPB2, STK33, TYMP, ASXL1, PDS5B, TUFM,
B3GLCT, RSRC2, YRDC, PCMTD1, C5orf24, LRMDA, MTDH, STMN3, CABLES1, MLF2, TMPRSS12, EXOC3L4, LRPPRC, MEGF8, FBXO27, PSMA1, ING3, RPS6KA2, RANBP6, PTPRJ, LDB1, CTU2, SRFBP1, SHC1, MARVELD3,
TFCP2, SHANK1, CDKN2C, MMD, EOLA1, CALR, MBTPS2, CILP, PLEKHH2, THBS1, SMARCD3, SMARCB1, COPS5, USP2, EXOC7, ERLIN1, POM121, RNF103, MTX2, WWC1, RNF26, LAMB3, LIN52, SPRY1, AKIRIN2,
PRR12, PRKAG2, AP4M1, POM121C, RPL7A, L1CAM, ROPN1L, UGT1A6, RASA1, LAP3, NUF2, DLD, SLC10A5, PHF23, TEX30, MAOA, SENP3, PCDH7, ZNF232, TYW5, ANKS6, ULBP2, C1orf122, PPA1, RAMAC,
MEAK7, PIGBOS1, LATS1, CFAP54, ZNF681, SNX13, PACRG, TRPV2, DSTN, MTNAP1, MACIR, HIGD2B, CD274, IFITM2, BET1, MED25, RAB24, H2BC9, SLC25A5, FIBP, CD69, NR2F2, RASAL2, CCDC187, FAM53B,
ACTN2, MFN2, APEX2, TXNDC17, KLK10, TBC1D16, TRMT44, CYP8B1, EFHD1, C19orf18, SPATA20, CCN1, SYT12, IFNGR1, CLHC1, NCBP2AS2, INHBE, MTERF3, TTC14, APOOL, KIF18B, RPSA, DEDD, POU2F3, CRYZ,
MRPL53, CLINT1, GPC2, C1orf159, TM9SF3, TRNP1, XPR1, ESYT3, CARMIL1, GOLGA5, SLC50A1, TFDP2, NCKAP1L, HIKESHI, TMEM126B, TMEM38A, COL4A5, GOLGA7B, RCL1, SLC39A1, SAP18, CCDC47, ZKSCAN2, TSPYL2, ZNF813,
APOL1, RTEL1-TNFRSF6B, MBOAT7, ZNF749, RAB3D, TMEM44, DHX9, SBDS, METTL9, ZNF621, POLI, MYBL1, DRG2, IRF8, ARPC3, MED13, WSB1, PPP3CC, TPRG1L, AKAP17A, SLC25A23, COMMD4, CARD8, GET3, RPS19BP1,
GEMIN8, IGKC, MAP3K8, PTTG1IP, TGFBI, NOP58, PHLDB3, RNF151, GALNT7, FBXW9, LPCAT1, CHCHD2, PIGO, C5orf63, NELFE, PGM2, TEX22, BUD23, REXO5, MRPL13, PHF6, ENDOD1, BLOC1S6, ABI2, TMEM205,
CXCL12, DCP2, SERF2, SEC24A, ACTL8, APOL2, TMCC1, ZNF780A, NUDT16, CCNG1, MAPKAP1, ERI3, TACR1, RBSN, VPS37A, TOM1L2, EPAS1, RTN2, URGCP-MRPS24, NSMF, EXOC3L2, NSUN3, COQ9, HMBOX1, ZNF764,
A1BG, OXA1L, ACKR2, MAGI2, UBE2V2, PREP, KIF26A, VEGFB, CTDSP1, CCT2, ARCN1, MS4A14, SIGMAR1, CPTP, LCLAT1, C8orf76, BORCS7-ASMT, ZNF75D, SYT6, DNAAF3, CDNF, NYX, FAAH, CATSPERE, VAMP8,
CP, PLXNC1, TMEM164, CERS1, RICTOR, ORC2, VEGFA, KIAA0586, FADS2, IL24, UBE2N, ASDURF, KRT78, RPS6, ADSS1, SLC2A4RG, HTR7, SAMD3, GLYR1, EHBP1L1, ENKUR, HP1BP3, GOT1, ECE2, PGGT1B,
LSS, MAN2C1, UGGT2, FILIP1L, HSD17B10, ZFP62, DCTD, SURF6, MSH5, PROC, SLC25A32, DYNLL2, CKAP2, FAM89A, CDH1, ZNF268, RAB2B, DACT3, BMPR2, BNIPL, TCF12, MED10, ELOVL4, NBEA, TPCN1,
KCNK5, STK26, TEN1, ZNF585A, THBS4, PSD, FBXO48, KATNA1, TLN2, PNISR, ICAM4, NEK10, ELOA, C2orf69, SMPDL3B, MTMR4, SLC35F6, EXD2, SERPINA1, HERC1, ALB, STX17, EGR4, PARPBP, CDC42EP4,
SLC20A1, OCSTAMP, NXPH3, MPST, SAT1, RBMS1, MTCL2, SNRNP70, CHDH, LDHA, U2AF2, EIF6, MEIS1, OSBPL1A, TATDN1, ZNF362, SHC3, NFU1, CEACAM1, TMEM179B, ATP6V1C1, NT5DC3, SLC13A5, DRAM2, EIF3B,
RASL11A, PHRF1, DDX39B, PCDH8, LRRC37A3, SWSAP1, LRRC75B, MAP3K4, KIAA1143, RDX, AFAP1, ZNF684, IDH1, MRNIP, DLL3, FAM107B, DNAJC28, BSX, DZIP3, TTR, C2CD2, THRAP3, MYNN, CDK13, ELP6,
WDR12, H2AJ, BCKDHA, TSNAXIP1, CREB1, HAS2, LAMTOR2, UPF3A, TMEM150A, CTHRC1, FUZ, NXPH1, ZNF263, LRRC20, RIN3, SNU13, RPAP2, BTG2, ASNSD1, UVSSA, MLH1, AGT, ME1, DDB2, CLDN1,
PEAK1, ARB2A, ERMARD, DLG2, MSANTD4, TM2D3, CDC23, MKRN1, ZCCHC4, DRC12, CFAP74, RTRAF, CAPG, DSG2, CORO2A, ZFPM2, KGD4, TMEM210, ADD3, PSMD4, ADPRM, CD46, CTCF, LHFPL2, USP16,
PIGX, MYORG, FCGR2A, GAMT, SH3GL1, STK4, RNF13, HSPA5, ZNF384, SFXN3, FBXL4, FKBP8, ZP1, SPRYD3, ZNF225, ATXN2, MMUT, TMEM186, PTGR3, SPCS3, UBALD1, ZNF551, PRMT6, TRMT13, NDST3,
SMIM10L2B, SGK2, PITPNC1, MBD2, SLC39A13, SARS2, KICS2, MBD1, PRUNE1, TMEM232, FADS1, URB1, HIPK2, BMI1, PEAR1, ARID1B, FCGRT, MAFG, CDC123, IFI27L1, STOML1, TMEM200A, GNL1, GRK2, DTWD1,
TANK, ZNF286B, FLOT2, CYFIP2, ANXA9, WDR44, BCL2L15, ABCD3, RAN, SEC31A, RPRD2, DRAM1, C20orf96, IKBKE, HNRNPUL2, CABCOCO1, SETBP1, EPRS1, CCT6B, PANK3, GREB1L, DDX43, CDYL, SGTB, AMIGO3,
PSMD8, HYAL3, EXO5, SPTBN4, ZNF17, CMPK2, SCAF4, PSAT1, CRTC1, ZNF596, GLA, RNFT2, VSIR, RAD23B, ATE1, SGSM2, CDC45, RPS15, SETMAR, INTS1, FUBP3, DENND11, YJU2, TESK1, CNBD2,
NET1, UBE2QL1, CEP72, PCYOX1, SMARCA5, UBR3, TAF4, GMPPA, PDZD7, ZFYVE26, TSN, ATG14, RPL26L1, NUP88, C9orf40, MCRS1, MRPL14, CENATAC, PXT1, LSM2, SIPA1L3, FRS2, XKRX, HMGXB3, SLC41A2,
PTMS, AP2S1, TSPAN2, LYPD4, TRMT10A, CD70, ADORA2A, MYO1E, IQCN, SMNDC1, EIF4E1B, FBXO42, SCN9A, GTSE1, TTC27, GATM, ZNF285, MKKS, ZDHHC20, ZSWIM1, SATB2, TRPV4, CCDC61, TMEM138, TPD52L1,
UQCC1, MOSPD3, MERTK, CCDC15, XPO4, WDSUB1, MIS18BP1, PHTF2, ZNF530, MINDY3, LRR1, CDK4, FBXO22, DROSHA, EXOC2, TMPRSS6, CXorf66, GABPA, NIPA2, TSPAN9, LRIG1, MED26, HR, RBBP8, TBCCD1,
ANP32B, SART3, RHBDF2, AMDHD1, PLAU, MYH10, CPE, FAM241A, GSTO1, TPK1, C12orf60, HYI, PDCL, UBE2F-SCLY, KRTAP7-1, TEFM, RABGAP1L, TPGS2, SRSF5, RPS4X, KIF22, RPL3, B9D2, OSGEP, NIN,
LIN37, RHBDF1, SLC16A7, FKBP1A, TMOD3, TLE2, RPS12, FBXO6, TWF2, CDK5RAP1, IDH2, PIH1D2, CEBPA, EGFL7, FOXRED2, C3orf86P, HNRNPAB, MIPEP, SLC26A6, RAD17, DDHD2, AGPAT1, EFNB1, MPLKIP, ITGB3BP,
MRAP2, FDFT1, PITPNM1, SPO11, IGF2BP3, LRRFIP2, BECN1, ZCRB1, EIF1AD, HDHD2, TENT4A, YWHAQ, P2RY2, ZDHHC7, ZNF592, LRP1, PRRT3, ANKRD2, DCTN1, EXT2, ALKAL2, BLVRA, APH1B, ASS1, TMEM272,
MTA3, SERGEF, GPATCH8, MGP, RPL37A, SFXN2, PRMT9, STX18, HBQ1, SLC39A11, BRICD5, ORC4, PPP1R9B, RND1, PSCA, ZSCAN30, ARIH2, ALDH9A1, KIF6, EIF1, FAM227B, SUGP1, RAPH1, KITLG, ZBTB1,
ZNF184, FBXO4, KIF15, TTC39B, GPATCH2, TNFAIP2, PBRM1, MKS1, ZNF709, RTBDN, FLNA, YIPF4, NACC1, DPP3, FTCD, MRPL48, CACYBP, PSMC3IP, NFIC, OAZ1, CSTB, EIF4G1, GPR4, GSKIP, TTC21A,
USP43, ASMTL, CHRNA5, CDKN2B, TAB1, PIM1, GALNT2, ZNF839, NCOA1, WHRN, PHACTR4, TRAPPC8, PAIP2, SKIC3, TULP2, CNGB1, LRP10, ARHGEF28, STARD8, RBL1, HTR5A, CTH, NR2F6, CDON, HSPA4L,
ZNF511, CEMIP2, CCDC40, TRMT9B, SCAND3, GCDH, WARS1, SLC25A53, DNAJA1, SMAGP, LEAP2, MMP15, DDX42, ZBTB24, MYCBP, WASHC2A, NDEL1, FKBP9, H2AC25, LYPLA1, FAM20B, U2SURP, CCR1, NEK5, CELSR2,
BAG2, TMX4, LRRC15, CREG2, VPS4A, DCLRE1B, TBX10, P4HA1, NEK6, UGCG, GALNS, MAPRE1, HCN2, LIN7C, MT1X, ARHGEF3, ABHD14B, ZSCAN20, ESCO1, CYP2D6, YLPM1, KRTDAP, TRGV9, CDK7, ESD,
RAD51AP1, ARHGEF6, GRIFIN, WAS, ZNF100, USHBP1, UFL1, SLC15A4, CPSF4, NYAP1, LCN12, SLC43A3, GAPVD1, SLC7A6, BAZ1B, PUDP, HFM1, VCPKMT, ZC3H7B, CEACAM16, CREB3L3, SLC9B1, TSPYL1, POP4, CRIP1,
TIPRL, EPHA3, KCTD9, ZNF146, SPIN1, ANXA7, VRK2, SLC9A8, BDP1, ZNF385C, ARPC4, SPEF2, PCSK1, JAGN1, ARHGEF9, ATP11A, FAM168B, PIGY, STIP1, COX7A2L, STH, PAPOLG, LRRIQ1, SGMS1, PRRT1B,
STIMATE-MUSTN1, PIAS3, SEPTIN7, TMEM41A, KANSL1L, CFAP52, OPLAH, PNPLA7, ANKRA2, GTF2H1, COXFA4, HDAC2, RAP1GDS1, BCL6B, ZNF696, BRD3, PAK5, PDLIM5, THAP12, CLU, CSNK1E, CTNNBIP1, PACSIN3, NTNG1, CEBPE
